nuclear type mitochondrial complex I deficiency 33
Danio rerio, Alliance of Genome Resources disease annotations

A nuclear type mitochondrial complex I deficiency that has material basis in homozygous or compound heterozygous mutation in the NDUFA6 gene on chromosome 22q13.2.

Identifier: DOID:0112097
Synonyms: MC1DN33
Parent terms: is a autosomal recessive disease; is a nuclear type mitochondrial complex I deficiency
Evidence codes: IEA electronic annotation

Associated genes (1):
- ndufa6 (NADH:ubiquinone oxidoreductase subunit A6): implicated via orthology, IEA based on NDUFA6 (Hsa)
